hsa-miR-137
Homo sapiens, Harmonizome dataset TargetScan Predicted Nonconserved microRNA Targets

Link: http://www.targetscan.org/cgi-bin/targetscan/vert_70/targetscan.cgi?mirg=hsa-miR-137
Set type: microRNA
Association: target gene-microRNA associations predicted using nonconserved miRNA seed sequences
Measurement: association by computational motif search

Genes (225):
STATH, PIGY, TCTN3, C16orf46, NOX4, MED11, TIGD1, ZNF621, SSR3, ICA1L, ZNF789, HTN1, EOGT, RPS13, RNLS, RFXAP, TXNDC17, BRAF, C17orf58, PARP4, SPTLC3, HTN3, OSER1, PXDNL, VPS37A,
RPL11, PLPP5, ARHGAP24, NR1I3, ALPI, PRSS16, DOCK8, FTHL17, GBP3, TJP2, CCDC126, REG3A, GEMIN2, HSD3B2, HLA-DQA2, AGPAT5, GDPD1, CCNL2, PCDHB7, ALDH8A1, ALPG, PLAC8, SH3TC1, ZNF124, MAGEA3,
MAGEA6, TCEA3, ARSD, PHF20L1, ACSBG2, ATF7IP2, SLC9C1, TMCO4, TUSC1, FAM177B, UGT2B10, ACKR4, SCEL, SRPRB, VAPA, TNFSF10, SOAT2, ENKUR, MBL2, MYLK3, UNC93B1, ZCCHC9, TAP2, TMLHE, PVALB,
GABRA6, SBSPON, POU2AF1, MRPL18, LIMS4, SLC7A9, IFIT3, STIM2, TXNRD3, AASS, FOXC1, MRPL4, SEC23A, PLEKHG7, LIMS3, CYP3A4, MPP4, TRPC5OS, HLA-DPA1, MS4A4A, ZNF343, ERLIN2, SCAMP1, ITPR3, RBM3,
BTN3A3, SLC5A1, IL22RA2, TBX18, CHST6, EIF3J, TMPRSS13, PPFIBP2, TBC1D19, SNX31, PECR, SYF2, HSD17B11, PLEKHF2, HBG1, WNT16, ADAM20, ZIM3, PARP8, ABI3BP, MC2R, ADGRV1, LAMP2, C1QTNF7, TRMT13,
MTMR12, ZNF614, CGN, OTOGL, AIMP1, CCDC190, KIRREL3, APPL2, DUT, SPMIP5, ZCRB1, POLR2D, NAALAD2, PRAMEF1, GLIPR1, ZNF26, TWSG1, SVIL, WDR48, GLO1, NSUN6, CTNNA3, CRYZ, NPIPB3, PCDH18,
MVB12B, ZNF143, PHGDH, DDHD1, DMRTA1, HMGN3, NATD1, NPIPB5, SLCO4C1, RAD51B, TMPRSS15, ARHGAP11A, ALPP, STRBP, TCHP, BAG2, COPA, KMO, TMEM80, LOC401052, COL6A6, GSTO1, LRP4, MAP2K6, RNASEL,
SETD6, PRR20A, IFIT5, SPMIP6, CLIC6, TMX4, TKTL2, TMPRSS4, TNFAIP6, PRR20B, GREM1, PRR20C, PRR20E, PRR20D, UBA3, ANGPT1, L3MBTL1, CNTN3, RTF2, COL11A1, FBXO48, RNF8, TK2, TNFAIP8, POMZP3,
ZFAND5, NRG4, MRI1, DHX36, CYP24A1, YEATS4, SLC39A6, ZNF555, MAPKAPK5, PLAG1, VPS13A, ADGRG6, USP48, PCDHGA11, PLEKHA5, CXCL11, DYNLT3, DSE, RPTN, TINAG, ZSWIM7, BTN3A1, ADK, AP4E1, FBXL4
